# NANOG-16767105

Organism: Mus musculus
Source: Enrichr library ESCAPE
Set type: gene sets from embryonic stem cell studies: binding targets, perturbation responses, interactions and screen hits
Resource: http://www.maayanlab.net/ESCAPE/

Up-regulated or higher (497):
1700097N02Rik, 1810014F10RIK, 2010320M18Rik, 2410006F04Rik, 2610318N02Rik, 2810408A11Rik, 4921513H07Rik, 4930444M15Rik, 4933404O12Rik, 6330549D23Rik, 9330199F22Rik, A2m, Abcc4, Abcg1, Abtb1, Acacb, Acp6, Acss1, Actn3, Acvr1b, Acy1, Adamtsl4, Adgre5, Adprm, Agtrap,
AI467606, Aire, Akap12, AL022780, Aldh1b1, Aldh2, Aldoc, Alpk3, Ampd3, Ano9, Anp32a, Aplp1, Apobec3, Arhgef39, Arhgef4, Armcx1, Armcx2, Arrdc2, Ascc1, Asxl1, Atp1a3, AU042410, Aurkc, B3GNT1, B4galnt4,
Bahcc1, BC021614, BC037703, Bcas1, Bcat2, Bckdha, Bckdhb, Bhlhe40, Bid, Birc2, Bmp4, Bnip3, Btbd2, Btg1, C78339, Ca13, Calca, Camk2n1, Capn5, Cbfb, Ccdc138, Ccdc3, Ccdc61, Ccnd1, Ccndbp1,
Ccng2, Cd276, Cdk4, Cdv3, Cdyl2, Celsr1, Cenpv, Cep131, Chac1, Clcn2, Clcn6, Clstn1, Cmtm6, Cnnm2, Cnpy1, Coa5, Coasy, Cobl, Commd1, Coq8a, Cox6b2, Cox7a1, Coxfa4l2, Cpe, Cpt1a,
Crabp1, Cripto, Crmp1, Crtac1, Csad, Csrp2, Cuedc2, Cyb561, Cyp2s1, Cyp4f16, D12Bwg0892e, D630039A03Rik, D630050G16Rik, Dalrd3, Dck, Dcph1, Ddah2, Ddb2, Ddit4, Dennd2c, Dennd4b, Deptor, Dhcr7, Dhodh, Dhrs7,
Dhtkd1, Dipk1b, Dlgap3, Dmac2, Dmtn, Dnajc6, Dnd1, Dock6, Dtx1, Dusp6, Dym, E2f2, Echdc2, Eefsec, Egln3, Eif1b, Ell3, Emp1, Eng, Epdr1, Ergic1, Espl1, Esrrb, Etv4, Etv5,
Evc, Fads2, Fam110b, Fam162a, Fam241b, Fblim1, Fbln1, Fbxl6, Fbxo2, Fgf15, Fgf17, Fgf4, Fhod3, Fmc1, Fn1, Foxo3, Fry, Fxyd1, Fxyd6, Fzd10, Fzd5, G2e3, Galnt12, Gbx2, Gcat,
Gfod1, Gfpt2, Gid8, Gins2, Gla, Gli1, Gli2, Gls2, Gmpr, Gng3, Gngt2, Gnpda1, Gpat2, Gpd2, Gprasp2, Gprc5b, Gpt2, Grcc10, Gsta4, Gstt2, Gtf2i, Gtpbp1, H2az2, Hars1, Hck,
Hdac11, Helb, Hexb, Hibadh, Hk1, Hk2, Hmces, Hook2, Hsd17b10, Hsd17b11, Hsf2bp, Icam1, Idh2, Idi1, Ier2, Ifitm1, Ifitm2, Igfbp2, Igsf21, Il17rd, Ildr1, Inhbb, Isyna1, Itpka, Itpr3,
Ivns1abp, Jade2, Jam2, Kank2, Kank3, Kcnh2, Kcnk5, Kdelr3, Khdc3, Kit, Klf10, Klf2, Klf4, Klf5, Klk8, Kmt5c, Krt42, Laptm4b, Ldb1, Ldha, Ldhb, Lix1l, Loxl2, Lrp1, Lrp2bp,
Lrrc34, Ly6g6d, Manba, Map6, Mcam, Mcat, Mcf2l, Mcm6, Mdc1, Mfng, Mgat4b, Mical1, Misp3, Mkrn1, Mov10, Mras, Mri1, Mrpl24, Mms19, Msantd3, Mutyh, Myl7, Myo1f, Mzt1, N4bp3,
Naip3, Nanog, Ncapd2, Ndfip2, Ndrg2, Ndufb11b, Nfkb1, Ngfr, Nid2, Nipsnap1, Nme7, Nos3, Notch4, Notum, Noxred1, Cnp, Nr0b1, Nrm, Nsun4, Ntn1, Nupr1, Oat, ODZ3, Ooep, Osgep,
P3h4, Paox, Parp12, Pcgf3, Pck2, Pcolce, Pcolce2, Pdk1, Pdk3, Pdss1, Pdxp, Pdzd4, Pfkl, Pfkp, Pgap6, Pgbd5, Ggt1, Pgm2, Phaf1, Phc1, Phpt1, Pif1, Pigq, Pipox, Pitpnc1,
Pkn3, Pkp3, Pla2g10, Pla2g1b, Plaat3, Platr10, Plcb3, Plcd3, Plod1, Plxdc1, Pole, Polr3b, Polr3gl, Pomk, Pomt1, Porcn, Pou4f2, Pou5f1, Ppm1j, Ppp1r14a, Ppp1r1a, Ppp1r35, Prelid2, Prrx2, Ptch1,
Ptk7, Pycard, Pycr1, Qdpr, Qprt, Rab10os, Rab34, Rab4b, Rabep2, Rap1b, Rapgef3, Rara, Rasgrp2, Rbck1, Rcn3, Rest, Retsat, Rhebl1, Rhox3a, Rimklb, Ripk3, Rmnd5b, Rnaseh2a, Rpap1, Rpp25,
Rps6ka2, Rras, Rtf1, Rtkn, Sall1, Sap30, Sapcd2, Scpep1, Sdf2l1, Tdh, Sec14l1, Sema4a, Sgk1, Sgpl1, Spp1, Shmt2, Skic8, Slc11a1, Slc12a8, Slc16a3, Slc17a9, Slc18a1, Slc25a1, Slc25a13, Slc25a36,
Slc25a39, Slc27a2, Slc29a1, Slc2a3, Slc2a8, Slc47a1, Slc7a3, Slc7a7, Smarcd3, Smtnl2, Snhg8, Snta1, Socs3, Sorl1, Sowahc, Sox2, Spg21, Spg7, Spout1, Spred2, Spry4, Sptbn4, Ssbp4, Stag3, Steap1,
Stk11ip, Stmn2, Stoml1, Sugp2, Swsap1, Syce2, Syce3, Tars2, Tcea3, Tcf15, Tcl1, Tex14, Tgif1, Thy1, Timm8a1, Timp1, Tle5, Tm4sf5, Tm7sf3, Tmc6, Tmcc2, Tmem209, Tmem256, Tmem50a, Tmem98,
Tmx2, Tnfsf13, Tomm7, Trh, Trib3, Trim63, Triml1, Trp53inp1, Trps1, Tst, Tubb2b, Tubb3, Tulp3, Txnip, Tyro3, Ube2d1, Ube2t, Urah, Usp11, Usp28, Utf1, Vash1, Vax2, Vegfc, Vim,
Wasf1, Wsb2, X99384, Xrcc1, Xrcc5, Xtbd1, Zbtb43, Zbtb44, Zbtb7a, Zbtb8a, Zc2hc1a, Zc3h7b, Zfp296, Zfp423, Zfp532, Zfp57, Zfp653, Zfp7, Zfp775, Zfp819, Zmynd8, Zswim1

Down-regulated or lower (698):
Kalrn, Ptp4a2, Dusp9, Nuak1, Wbp1l, Prom1, Plk2, Plet1, Wnk3, Snap23, Ccdc59, Cnot6, Btg2, AI987986, Csrp1, Slc25a10, Galnt3, Zxda, Zfp871, Nipa2, Mt4, Id2, Gbp2, Nus1, 2310030G06Rik,
Rbm15, Gadd45g, Slamf9, Esx1, Plk4, Cd82, Sbsn, 2200002D01Rik, Rbm4, Pphln1, Slc40a1, Fthl17a, Msl3, Pdcd5, E2f6, Yes1, Fos, Afap1l2, Ate1, Mapre1, Grb2, Samd8, Lipg, Gyg1, Auts2,
C330046E03, AI503301, Larp4, Ehd2, 9330159N05Rik, Ktn1, Bcor, Zmpste24, Togaram1, Zdhhc9, Fam89a, Fhdc1, Was, Tead3, Tdrp, Tinagl1, Tulp4, Lxn, Krt12, Mex3c, Dkk1, Calml4, Myh9, Letmd1, Plat,
Mafk, Slf2, Acta1, Kctd17, Arhgap21, Synj1, Mpc2, E2f7, Tmem47, Zyx, Cldn6, Slco4a1, Gsn, Tmcc3, Gdap5, Rgcc, Sri, Hic2, Tab2, Serping1, Kif3a, Setd7, Dyrk2, Liph, Tmem255a,
Sack1g, Arhgap23, Pten, Crk, Krt18, Aspa, AA517132, DUXBL, Rhox9, Cited2, Vgll3, Taf9, Mmd, Npat, Lactb, Mettl14, Ripor1, Tob2, Tpm4, Dgcr8, Rcbtb2, Top1, Col4a1, Commd7, Snx9,
Krt19, Tacstd2, Cab39, Zc3h15, Nckap1, Rock1, Xlr4b, Klf6, Arl4d, Zmym5, Dap, Dag1, Stk17b, Fam90a1b, Cers6, Tmem37, Otud7b, BB070754, D3Wsu167e, Myc, Sfrp2, Ets2, Bmi1, Kmt2c, AI314180,
Peg10, Susd6, Hoxa1, Tpcn1, Armc8, Rhbdf1, Prag1, Ppp1r12a, Svbp, Lonp2, Tgm2, Sfmbt2, Abcb1b, Cldn7, Tnrc6a, Smc6, Adcy7, Tcf3, Pip5k1c, Tmed5, Tax1bp3, Cnn2, Slmap, Dnaja2, 5730526G10Rik,
Lpgat1, Wdfy3, Itm2a, AI848100, Mtmr4, Sox7, Nfkbiz, Plac1, Arid3a, Metrnl, Kdm1b, Tnnt1, Serpine1, Kctd10, Lad1, Rragd, Ccdc86, Lpar1, Mvp, Hnrnph1, Rps6ka6, Gja1, D030074K08Rik, Prss8, Derl2,
Bicd2, Klhl9, Tagln, Flnb, Bpnt2, Dmrtc1c1, D930043N17Rik, Jcad, Cdc50a, Ndufaf2, Creb3, Lgals1, Cul3, Rspry1, Dusp3, Lin28a, Man1a, Las1l, Hbegf, Dysf, Eif5, AW743107, S100a6, Rap2c, Sema4c,
Mat2a, Slc5a1, Lactb2, Eif4g3, Rbms2, Fbxl19, Amotl2, Spink1, Myo1c, Zfp667, Eif1a, Elf3, Sparc, Rflnb, Cds1, Fam117a, Washc2, Gjb5, Klhl22, Vnn1, Fgfr2, Gata2, Phlda2, Notch2, Sack1h,
Cfl2, Gng10, Htatsf1, Phlda1, Plin2, Vamp3, Osbpl9, Afap1, Rhox4b, Hnrnpdl, Abhd5, Arhgap8, Ly6a, Clu, Ccne2, Ugp2, AU015836, Lpp, Tcf12, Arhgdib, Wls, Mmgt1, Dennd5a, Bcl11b, Vsir,
Iqgap1, Sdc4, Rbm34, Magea9, Slc9a6, Mpp1, Cald1, Pitx2, Map3k5, Efnb1, Tcpm1, Plbd1, 4930577N17Rik, Mpzl1, Snx6, B3gnt5, Tek, Glipr1, Hif1a, Serpinb9c, Wdr1, Pea15a, Parm1, Mtnr1b, Ptgr1,
Hspb2, Ca4, Abhd6, Epc2, Lcp1, Yaf2, Wdr26, D17Mgi15, Luc7l3, Snhg14, Bbx, Mbp, Lefty1, Tfap2c, Stard8, Cul1, Lonrf3, Hspa1b, Tmem45b, Rhox6, Fam13c, Sorbs1, Kcnk1, Ddx3x, Rbms1,
Gale, Phlpp2, C030015A19Rik, Klhl13, Irx2, Phf3, Slain2, Med13, Prpf4b, Klhl21, Anxa5, Pip5k1a, 5830407F19Rik, Mib1, Foxn2, Mia3, Palld, Zswim8, AA517471, Actc1, Rbp1, D2Ertd612e, Gfpt1, Mip, Unc5b,
Dnaja1, Tgfa, Sgcb, Ublcp1, Vcpip1, Lima1, Calm3, Cdkn1c, Gata6, Slc4a2, Sin3b, BC023829, Cr1l, AU015559, Urgcp, Fam221a, Rnf128, Csnk1g1, Snx1, Hpse, Cbr3, Ergic2, Ugdh, Mgll, Copz2,
Ascl2, Gtf2a1, Prkcz, Adgrf5, D030041H20RIK, Wwtr1, Ccn2, Cryz, Ak3, Ash1l, Aard, Tbl1x, Thbs1, Cebpb, Zfp597, Nabp1, Slc35b3, Mapk4, Dlx3, Nab1, Hand1, Ncoa2, Efs, Cdc42ep1, Exoc3l4,
Otud1, Six4, Sestd1, Exoc5, Crxos, Alad, Ufm1, Vps37a, Plac8, BC013529, Arhgef5, Pik3r3, Nap1l1, Dnmt3b, Tex19.1, Usp2, AA416451, Cers2, Aak1, Tpm2, Zbtb35, Picalm, Rragc, Commd3, Alkbh8,
Kmt5a, Abcb1a, Cdkn2b, Kpna4, Scaf11, Lgals3, AI597468, Errfi1, Pard6g, Rhpn2, Cenpi, Acbd5, Slc5a5, Nbeal1, Zbtb10, Dbndd2, Gstm2, Erbb3, Limd1, Hsdl1, Fndc3b, D7Ertd602e, AA407107, Phldb2, Rhou,
Dab2, B2m, Ino80d, Tnnt3, Rhob, Ddx6, Dnajb6, A130038J17Rik, Cdc73, Ca2, Bzw1, Rab11fip4, Plekhg1, Cldn4, Cdc25a, Fhl1, Marveld2, Prmt2ip, Glrx, LHFP, AI256787, Arpc5, Tmem176b, Ldlrap1, Rcor1,
Otx2, Magec2, R3hcc1, Snx7, Septin8, Pknox2, Apc, Elovl1, Zwint, Rasa1, Prl6a1, Snai1, Apobec2, Ppp4r3b, BC031361, Snap91, Shroom4, Tm9sf3, Lpar6, Gng12, Sgms1, Gask1b, App, Smchd1, Cd164,
Hspa5, Polk, 9930012K11Rik, Cldnd1, Slc46a1, Ints6, Ptpn12, Lzic, Ccn1, Selenoi, Satb1, Btaf1, Arl4c, Anxa4, Or1x2, Basp1, 6030432P03Rik, Jak1, Cdh5, Sh3glb1, Adam9, Diaph3, Hmgn5, Mex3b, Brd7,
Prkch, Septin4, Pmp22, Tnfaip8, Nrk, Lrpap1, Vwa5a, Ca3, Igf2os, Calcoco2, C130058N19, Cacnb3, Mfn2, Pls3, Ilk, Pde4dip, Pdlim2, Exoc6, Gclm, Arpc2, Lurap1l, Sct, Cpn1, Gstm1, Ube2q2,
Adam10, AL118294, Tdrd3, Got1l1, Hs3st1, Rell1, Mta3, Krt8, Dmrt1, Mmp9, Ubxn4, Krt7, Irx3, Rab33b, Mbnl3, Thap1, Slc25a24, Folr1, Frmd6, Myl4, Dynll2, Adh1, Tceal9, Spart, Taf13,
Zxdc, Lif, Zfand3, Carnmt1, Rassf8, Pierce1, Hacd1, Hsph1, Pcgf5, Lgalsl, 5330411J11Rik, Rapgef2, Bhmt, Tbrg1, Ube3a, Wnt7b, Steep1, Cpd, Ikzf5, Ryk, Tnnc1, Adgrl2, Dync1li2, Gjb3, Ppp2r5e,
Samtor, Helz, Slc38a4, Pgrmc1, Anxa1, Tln1, Styx, S100a11, Lpl, Ppp3ca, Gjb2, Shisa4, Serpinb9b, Pramel13, Cln6, Bptf, Cbx4, Rec114, Mdm2, Dsp, Cpped1, Csde1, Arpc1b, Cd24a, Scyl2,
Purb, D3Ertd452e, Fgfbp1, Lamb1, Lgals9, Zc3h11a, Senp1, Plk3, Col4a2, Kif1c, Eloa, Arhgap29, Tmed2, Srgn, Cidea, Wac, Styxl2, Anxa3, Tpm1, Parva, Baiap2l1, Ctsc, Coro2a, D7Zem2, Iqsec1,
Fut8, AI785031, Cul4b, Itgav, Ralbp1, Arhgef16, C130073F10Rik, Shroom3, Nxf7, Pcyt1a, Hspa13, Tesk2, Upf2, Aggf1, Akt1, Dsg2, Lrp2, Ppig, Morc4, 2610528J11Rik, Prxl2c, Prtg, Hmox1, Irgm1, S100a13,
Desi2, Stard10, AA571391, Podxl, Naa15, Rhox5, Rrbp1, Tubb6, Med22, Lrrn4, Dppa3, Rab3il1, Xist, Vamp8, Zfp809, D14Mgi24, Serpine2, Chmp2b, Pard6b, Serpinb9f, Pid1, Hmgxb4, Nr6a1

Study: PMID:16767105
